# N(1)-acetylpolyamine oxidase activity

Organism: Gallus gallus
Source: Gene Ontology annotations
Aspect: molecular function
Evidence codes: IEA electronic annotation

Catalysis of the reaction: N(1)-acetylspermine + O2 + H2O = 3-acetamidopropanal + spermidine + H2O2. Also converts N(1)-acetylspermidine to putrescine, and N(1),N(12)-diacetylspermine to N(1)-acetylspermidine.

Genes annotated directly (2):
- PAOX (polyamine oxidase): enables, IEA
- SMOX (spermine oxidase): enables, IEA

Identifier: GO:0052903
Parent terms: is a polyamine oxidase activity
